Organism: Homo sapiens
Source: Harmonizome dataset DisGeNET Gene-Disease Associations
Set type: disease
Association: gene-disease associations curated from genetic association studies
Measurement: genetic association by data aggregation from genome-wide association and other genetic association studies

Genes (22):
- ANXA5 (annexin A5)
- CHUK (component of inhibitor of nuclear factor kappa B kinase complex)
- CKAP4 (cytoskeleton associated protein 4)
- CLDN1 (claudin 1)
- CLDN7 (claudin 7)
- CXCL8 (C-X-C motif chemokine ligand 8)
- DSP (desmoplakin)
- ERBB2 (erb-b2 receptor tyrosine kinase 2)
- FGFR2 (fibroblast growth factor receptor 2)
- IL6 (interleukin 6)
- NR3C1 (nuclear receptor subfamily 3 group C member 1)
- PGRMC1 (progesterone receptor membrane component 1)
- PTEN (phosphatase and tensin homolog)
- PTGER4 (prostaglandin E receptor 4)
- RPE65 (retinoid isomerohydrolase RPE65)
- SCAF4 (SR-related CTD associated factor 4)
- SFN (stratifin)
- SFTPC (surfactant protein C)
- TM4SF5 (transmembrane 4 L six family member 5)
- TP63 (tumor protein p63)
- UVRAG (UV radiation resistance associated)
- ZNF750 (zinc finger protein 750)

Set: Hay-Wells Syndrome
Link: https://www.disgenet.org/browser/0/1/0/C0406709
